Gene set: REACTOME_DISEASES_OF_IMMUNE_SYSTEM
Species: Homo sapiens
Database: MSigDB 2026.2.Hs, Reactome pathways
Description: Diseases of Immune System
Exact source: R-HSA-5260271

Members (37):
- APP (amyloid beta precursor protein)
- BTK (Bruton tyrosine kinase)
- CD14 (CD14 molecule)
- CD36 (CD36 molecule (CD36 blood group))
- CHUK (component of inhibitor of nuclear factor kappa B kinase complex)
- F12 (coagulation factor XII)
- F2 (coagulation factor II, thrombin)
- FGA (fibrinogen alpha chain)
- FGB (fibrinogen beta chain)
- FGG (fibrinogen gamma chain)
- HMGB1 (high mobility group box 1)
- IKBKB (inhibitor of nuclear factor kappa B kinase subunit beta)
- IKBKG (inhibitor of nuclear factor kappa B kinase regulatory subunit gamma)
- IRAK4 (interleukin 1 receptor associated kinase 4)
- KLKB1 (kallikrein B1)
- LY96 (lymphocyte antigen 96)
- MYD88 (MYD88 innate immune signal transduction adaptor)
- NFKB1 (nuclear factor kappa B subunit 1)
- NFKB2 (nuclear factor kappa B subunit 2)
- NFKBIA (NFKB inhibitor alpha)
- RELA (RELA proto-oncogene, NF-kB subunit)
- S100A1 (S100 calcium binding protein A1)
- S100A8 (S100 calcium binding protein A8)
- S100A9 (S100 calcium binding protein A9)
- SERPING1 (serpin family G member 1)
- TICAM1 (TIR domain containing adaptor molecule 1)
- TIRAP (TIR domain containing adaptor protein)
- TLR1 (toll like receptor 1)
- TLR10 (toll like receptor 10)
- TLR2 (toll like receptor 2)
- TLR3 (toll like receptor 3)
- TLR4 (toll like receptor 4)
- TLR5 (toll like receptor 5)
- TLR6 (toll like receptor 6)
- TLR7 (toll like receptor 7)
- TRAF3 (TNF receptor associated factor 3)
- UNC93B1 (unc-93B1 regulator of TLR signaling)
